Eudorcas thomsonii: curated Gene Ontology annotations
Source: UniProt-GOA
Evidence codes: ISS sequence or structural similarity

mitochondrial inner membrane (cellular component, GO:0005743)
- MT-CO3 (Cytochrome c oxidase subunit 3): located in, ISS

respiratory chain complex IV (cellular component, GO:0045277)
- MT-CO3: part of, ISS

respiratory chain complex IV assembly (biological process, GO:0008535)
- MT-CO3: involved in, ISS

cytochrome-c oxidase activity (molecular function, GO:0004129)
- MT-CO3: enables, ISS
